Gene set: GOCC_ENDOPLASMIC_RETICULUM_QUALITY_CONTROL_COMPARTMENT
Species: Mus musculus
Database: MSigDB 2026.2.Mm, GO cellular component
Description: endoplasmic reticulum quality control compartment
Exact source: GO:0044322

Members (17):
- Asgr2 (asialoglycoprotein receptor 2)
- Calr (calreticulin)
- Canx (calnexin)
- Derl1 (Der1-like domain family, member 1)
- Edem1 (ER degradation enhancer, mannosidase alpha-like 1)
- Edem2 (ER degradation enhancer, mannosidase alpha-like 2)
- Edem3 (ER degradation enhancer, mannosidase alpha-like 3)
- Eif2ak3 (eukaryotic translation initiation factor 2 alpha kinase 3)
- Erlec1 (endoplasmic reticulum lectin 1)
- Ern2 (endoplasmic reticulum to nucleus signalling 2)
- Fbxo6 (F-box protein 6)
- Herpud1 (homocysteine-inducible, endoplasmic reticulum stress-inducible, ubiquitin-like domain member 1)
- Man1b1 (mannosidase, alpha, class 1B, member 1)
- Rhbdd1 (rhomboid domain containing 1)
- Sec61b (SEC61 translocon subunit beta)
- Sel1l (sel-1 suppressor of lin-12-like (C. elegans))
- Syvn1 (synovial apoptosis inhibitor 1, synoviolin)
